Organism: Mus musculus
Source: miEAA, miRBase Pubmed precursor

microRNAs (63):
mmu-mir-1191b, mmu-mir-1258, mmu-mir-126b, mmu-mir-129b, mmu-mir-216c, mmu-mir-219b, mmu-mir-219c, mmu-mir-290b, mmu-mir-292b, mmu-mir-3569, mmu-mir-3620, mmu-mir-465d, mmu-mir-6546, mmu-mir-6715, mmu-mir-7036b, mmu-mir-7212, mmu-mir-7213, mmu-mir-7220, mmu-mir-7646, mmu-mir-7647, mmu-mir-7648, mmu-mir-7649, mmu-mir-7650, mmu-mir-7651, mmu-mir-7652,
mmu-mir-7653, mmu-mir-7654, mmu-mir-7655, mmu-mir-7656, mmu-mir-7657, mmu-mir-7658, mmu-mir-7659, mmu-mir-7660, mmu-mir-7661, mmu-mir-7662, mmu-mir-7663, mmu-mir-7664, mmu-mir-7665, mmu-mir-7666, mmu-mir-7667, mmu-mir-7668, mmu-mir-7669, mmu-mir-7670, mmu-mir-7671, mmu-mir-7672, mmu-mir-7673, mmu-mir-7674, mmu-mir-7675, mmu-mir-7676-1, mmu-mir-7676-2,
mmu-mir-7677, mmu-mir-7678, mmu-mir-7679, mmu-mir-7680, mmu-mir-7681, mmu-mir-7682, mmu-mir-7683, mmu-mir-7684, mmu-mir-7685, mmu-mir-7686, mmu-mir-7687, mmu-mir-7688, mmu-mir-7689

microRNA set: 23325850
